Organism: Mus musculus (genes given as human orthologs)
Source: Harmonizome dataset MPO Gene-Phenotype Associations
Set type: phenotype
Association: gene-phenotype associations from phenotyping studies of knockout mice
Measurement: association by various assays depending on phenotype

Genes (313):
AIRE, MTF1, PAX6, PSMB9, MGMT, NF2, CD34, SMAD9, RNF8, CREBBP, KRT9, GSTP1, NQO1, NFE2L2, MSH6, RPA1, NUDT1, EGR1, XRCC6, LTBP4, RINT1, PAQR3, DKC1, CAT, NDRG1,
SRPX, TXNIP, CABLES1, MYH14, MCM4, KRT14, IRF8, POLD1, DNAI7, PPP2R1A, NME1, TFF1, DOK3, ACTB, CERS2, APC, TRIM24, INHA, TET2, MTUS1, ACVR1, RET, EXT1, CDK11A, MET,
CDC20, ATP2C1, PRDX1, BUB1, RB1, SPI1, MAD2L1, GNAI2, PRL, BRCA2, ATP2A2, DNA2, TRIM62, CYLD, CHFR, WIF1, E2F1, PRDM2, BLM, AURKA, SLC29A3, STK11, MSH2, GRM1, AR,
VHL, NKX2-8, RBBP8, TUSC2, UNG, AIP, TPX2, SKI, GPX7, SMAD4, KMT2A, CTNNB1, GPRC5A, ACOX1, MLH1, TP53BP1, FAH, TERC, ZEB1, GNMT, INPP5D, FOXM1, IQGAP2, FZR1, DOK1,
RAD50, CXCR6, TMPRSS11D, DRD2, XPA, MAPKAPK5, TES, SCRIB, MCM8, BHLHA15, POLE, PER2, LIG4, MTSS1, BTG3, BIN3, TNFRSF1B, KRAS, TCF7, HRAS, FASLG, TLR2, COP1, ROBO1, MCM2,
NQO2, MEN1, CEBPA, BAD, TSPAN33, JAK2, SMARCB1, ARID4A, CDKN1B, ATM, TNFRSF13B, SKIL, POLG, ZFHX3, RC3H1, IKZF3, NOTCH1, MUC2, PDCD4, POLH, LMO7, ERCC2, SOD2, GAST, MZF1,
SUV39H1, NR1H4, LATS1, CAV1, WWOX, FLCN, PKD1, ENTPD5, CBX7, ERRFI1, KIT, CDKN2C, USP44, ANXA7, RIGI, ASXL1, SMG1, ALOX15, BCL2, IFNG, SAMD9L, ETV6, PPARD, CDKN2A, TGFB1,
DCC, DCLRE1A, RALGAPA2, TOM1L2, TCF3, FBXO4, PLK3, DOK2, MYC, PRKCH, EPM2A, ESR2, STAG1, CDX2, GON4L, ATP11C, FLT3, NCOA5, SMAP1, FANCM, AMHR2, SFN, PCSK6, RASSF5, PINX1,
NUAK2, LZTS1, PML, HMGA1, SPTBN1, TNFRSF1A, UIMC1, IL10, TGFBI, AURKB, CHUK, PTCH1, EXO1, BRAF, MCM9, GTF2IRD1, RUNX1, SMURF2, HPRT1, A4GNT, DND1, CUL9, MDM2, PRF1, SSBP2,
PTEN, CHD2, IL12RB2, PRKDC, PRKAR1A, IKZF1, RASSF1, BUB1B, ING1, CCNG1, BHMT, HIC1, RGPD1, STK3, SMAD3, FEN1, ATAD5, APEX1, FLI1, BECN1, HACE1, FOXO3, BLNK, NBN, S100A4,
TP53, MSMB, CCNDBP1, HELQ, PMS2, BRCA1, NLRP6, TNK1, HR, TP63, HTATIP2, SIRT2, SOAT1, UACA, OGG1, PRKCA, MAD1L1, PLK1, CDKN1A, SUV39H2, KITLG, IRF1, NKX3-1, EAF2, FHIT,
IGHM, BMF, POMC, PLCD1, SGO1, SAV1, TP73, TSC1, SOCS1, B3GNT6, AHR, CTSG, MSH3, H2AX, MIR122, ABCB4, MC4R, RECQL4, SPRY2, ING2, TSC2, NR0B1, HCK, SIPA1, THRB,
HMGN1, XPC, PRLR, NCOA3, F3, ACP3, MUS81, LIG1, FSHR, SF1, STK4, TP53BP2, NF1

Gene list: increased organ/body region tumor incidence
greater than the expected number of tumors originating in a specific body region or organ in a given population in a given time period (Mammalian Phenotype Ontology, MP_0010274)
Link: http://www.informatics.jax.org/searches/Phat.cgi?id=MP:0010274
